GO term: mRNA cap binding
Species: Drosophila melanogaster
Database: Gene Ontology annotations
Description: Binding to a 7-methylguanosine (m7G) group or derivative located at the 5' end of an mRNA molecule.
Identifier: GO:0098808
Parent terms: is a RNA cap binding; is a mRNA binding
Aspect: molecular function
Evidence codes: IEA electronic annotation

Genes annotated directly (2):
- eIF3d1 (eukaryotic translation initiation factor 3 subunit d1): enables, IEA
- eIF3d2 (eukaryotic translation initiation factor 3 subunit d2): enables, IEA
